Organism: Homo sapiens
Source: Enrichr library BioPlex 2017
Set type: proteins that physically interact with the named protein or belong to its complex
Resource: http://bioplex.hms.harvard.edu/

Genes (28):
ADAM33, ATP6V0A2, BTN2A1, CHRND, DLK2, ENTREP1, EVA1C, GDPD5, GPR156, IL17RB, IL17RC, KCNC4, KCNS3, KLHL40, LRRTM1, NMUR2, PCDHA3, PCDHAC1, PCDHGA5, PCDHGB4, PDGFRB, PMEL, RGS20, RNF170, SPINT2,
TMPRSS3, TSPAN17, ZNRF4

Set: TYW1
